GO term: generation of catalytic spliceosome for second transesterification step
Species: Bos taurus
Database: Gene Ontology annotations
Description: Conformational rearrangement of the spliceosomal complex containing the RNA products from the 1st step of splicing to form the catalytic site for the second step of splicing.
Identifier: GO:0000350
Synonyms: formation of catalytic spliceosome for second transesterification step
Parent terms: is a protein-RNA complex assembly; part of spliceosomal conformational changes to generate catalytic conformation
Aspect: biological process
Evidence codes: IBA biological aspect of ancestor; IEA electronic annotation

Genes annotated directly (2):
- ISY1 (ISY1 spliceosome associated protein): involved in, IEA; IBA
- PRPF18 (pre-mRNA processing factor 18): involved in, IBA
